Organism: Mus musculus
Source: MSigDB 2026.2.Mm, GO biological process

Members (34):
- Abr (active BCR-related gene)
- Akt2 (Akt serine/threonine kinase 2)
- Apc2 (APC regulator of WNT signaling pathway 2)
- Arhgap24 (Rho GTPase activating protein 24)
- Arhgap42 (Rho GTPase activating protein 42)
- Arhgef16 (Rho guanine nucleotide exchange factor 16)
- Bcr (BCR activator of RhoGEF and GTPase)
- Ccdc125 (coiled-coil domain containing 125)
- Coro1c (coronin, actin binding protein 1C)
- Crk (Crk proto-oncogene, adaptor protein)
- Crkl (Crk like proto-oncogene, adaptor protein)
- Ect2 (epithelial cell transforming 2)
- Epha2 (Eph receptor A2)
- Iqsec3 (IQ motif and Sec7 domain 3)
- Mtss2 (MTSS I-BAR domain containing 2)
- Ndel1 (nudE neurodevelopment protein 1 like 1)
- Nedd9 (neural precursor cell expressed, developmentally down-regulated gene 9)
- Pip5k1a (phosphatidylinositol-4-phosphate 5-kinase, type 1 alpha)
- Ptk2b (PTK2 protein tyrosine kinase 2 beta)
- Ralgapa1 (Ral GTPase activating protein, alpha subunit 1)
- Ralgapa2 (Ral GTPase activating protein, alpha subunit 2 (catalytic))
- Ralgapb (Ral GTPase activating protein, beta subunit (non-catalytic))
- Rangap1 (RAN GTPase activating protein 1)
- Rapgef1 (Rap guanine nucleotide exchange factor (GEF) 1)
- Rasgrf1 (RAS protein-specific guanine nucleotide-releasing factor 1)
- Rasgrp1 (RAS guanyl releasing protein 1)
- Rcc2 (regulator of chromosome condensation 2)
- Rhog (ras homolog family member G)
- Scrib (scribbled planar cell polarity)
- Sipa1l1 (signal-induced proliferation-associated 1 like 1)
- Syde1 (synapse defective 1, Rho GTPase, homolog 1 (C. elegans))
- Tbc1d7 (TBC1 domain family, member 7)
- Tiam1 (T cell lymphoma invasion and metastasis 1)
- Tsc1 (TSC complex subunit 1)

Gene list: GOBP_ACTIVATION_OF_GTPASE_ACTIVITY
activation of GTPase activity
Exact source: GO:0090630
